Disease: IMAGEI Syndrome
Species: Homo sapiens
Database: Rat Genome Database disease ontology annotations
Identifier: DOID:9000282
Synonyms: IMAGEI; intrauterine growth retardation, metaphyseal dysplasia, adrenal hypoplasia congenita, genital anomalies, and immunodeficiency
Parent terms: is a congenital adrenal hyperplasia; is a metaphyseal dysplasia; is a immune system disease; is a Urogenital Abnormalities; is a Fetal Growth Retardation
Evidence codes: IAGP association of genotype and phenotype

Genes annotated directly (1):
- POLE (DNA polymerase epsilon, catalytic subunit): IAGP from OMIM; IAGP from ClinVar PMID:17576681; IAGP from ClinVar PMID:20091185; 7 more
